Cell type: B cell, palatine tonsil.copy
Species: Homo sapiens
Database: Human Reference Atlas ASCT+B tables
Located in: diffuse lymphoid tissue; tonsil secondary follicle; germinal center; tonsil germinal center mantle zone; tonsil germinal center
Organ: palatine tonsil.copy

Protein markers (5):
CD19, CD40LG, HLA DR, IgD, MS4A1
